MIXL1
Homo sapiens, Harmonizome dataset JASPAR Predicted Human Transcription Factor Targets 2025

Link: https://ncbi.nlm.nih.gov/gene/83881
Set type: transcription factor
Association: target gene-transcription factor associations predicted using known transcription factor binding site motifs
Measurement: association by computational motif search

Genes (2500):
AKAP17A, H4C15, H3C7, CST8, MSR1, OPN1MW3, PRR23D2, OR8H2, SLC38A1, ZRANB1, DLC1, GYPE, ITGA10, PP2D1, TAAR8, TUSC3, CD163, CD200R1, GPR21, YY2, HTR3E, OR4K17, EVI5, OR4C6, SLC5A12,
OR9K2, BUB1B-PAK6, SLC13A1, FCRLB, POSTN, OR8H3, MMP12, CREB5, ABCA10, OR6C6, PCDHB14, PCDHGA9, OMD, OR8G1, CLRN3, PFDN4, TMEM212, API5, ZFAND2B, OR2L5, GMNC, OR8U1, MEF2C, TSPAN19, LRRIQ1,
FABP9, DUSP28, KLB, PTPRQ, PSMA7, LURAP1L, OR5T3, FABP2, OR52N4, PRPSAP2, OR5D16, TRIM49D2, OR2G6, CTR9, CFI, SNX2, TMPRSS11B, ARTN, CCDC172, ZNF620, RGS18, ZNF619, ASMT, IBSP, NLRP4,
SPMIP7, LRRC37A3, UBE2E3, DOT1L, COPS2, PDK4, ETFRF1, SLC25A46, UBA3, OR4K14, ZNF117, ERV3-1, TRIP4, PCLAF, MRPL48, DDI2, IGSF5, KIF2B, RBM33-DT, PDE8B, RGS1, IFNE, TAX1BP1, KIAA0408, ADH7,
EIF4EBP2, RNASE9, DNM3, OR7C2, CLDN12, OR4L1, ASB4, OR5L2, ASB14, SMARCAD1, SLCO1B3, SPTA1, OR4K2, CYLC2, GPRC6A, OR2M3, IQCJ, PLN, EPYC, WFDC11, PCDHA6, OR8J3, AFF1, HEPACAM2, GNAO1,
CRB1, OR6C3, GPHRA, DCAF8L2, OR4S2, ZC3HAV1, FASLG, PRR27, CSN1S1, DEFB112, OR2L2, HEPH, IL5, PTHLH, OR5D18, TMEM209, RNLS, TMED7-TICAM2, KLRC2, VWA2, AICDA, OR5AL1, SUCNR1, DYDC2, PCYOX1,
MARCHF2, FUT5, TM4SF20, H2BC4, TRIM48, TMEM17, OR4Q3, SPATA7, PCDHA3, ODAM, AKR1C1, OR2A25, KLRF1, TENT2, AGFG2, GPR141, FGF12, DNAI7, FAABTP, ASB11, ENTHD1, TRAFD1, OR52A1, CYP7A1, OR4N2,
RFPL4AL1, RFPL4A, PMF1-BGLAP, NIPSNAP3A, LIPI, GOLGA8N, SPRYD4, ETNK1, OR10K1, NDEL1, CPA5, FNDC7, HECA, TRIM64, KLHL41, OR10AG1, OR2L13, TAS2R10, CUBN, PITRM1, TSPAN6, SPATA9, LRRC69, LRRC70, SCYL2,
MIPEP, GSTA5, SULT1E1, GFRA1, CAPN7, TMPRSS11F, ICE1, FYCO1, COL14A1, IGSF6, OR2L3, GLRX2, FUNDC2, ADAM20, XPOT, DSCAM, PMEL, IMMP1L, PM20D2, RRH, GLMN, SLCO1B1, OR4K5, PGC, COBLL1,
SOSTDC1, PSKH2, S1PR1, IL9, TFEC, OR13G1, PLCL2, WDR41, SCN3A, TMEM156, PM20D1, CRYGS, HTR3B, OR5M3, STRIT1, TECTB, OR5K3, CMC2, OR10G8, OR4Q2, SPDYE8, GALNTL6, LHX8, COL28A1, CDC42SE2,
CXCL8, RXFP2, PCDHB12, MLPH, MALRD1, NOX3, DCBLD1, CSNK2A2IP, FIBIN, RAP1B, DTNA, NECTIN3, SLC18A1, CCDC7, KRTAP21-2, OR2T12, OR13A1, PIK3C2G, OR10G4, DEFB105A, DYNC2H1, CEPT1, TMPRSS11A, SNX24, ABCA9,
CYLC1, DMAC1, SCHIP1, ZNF784, SPATA6L, MYRFL, OR1L4, PCDHGA10, SUPT20HL1, PXDNL, ROS1, PCDHA11, CTSV, ZNF417, OR5AS1, DTD1, TRAK2, SHOC2, DGKB, ARHGEF18, EPC1, RBM14-RBM4, DACT1, GYPB, MOCS2,
PRAMEF26, NYAP2, TLR1, TLR6, MRPS30, PRDM9, TMEM39B, GNAT3, OR6F1, CTLA4, EBAG9, CCNB1IP1, OR5P3, OR4C11, SNCAIP, RIC8B, HSFY1, ZBTB33, CWC27, SCML4, TARP, IDS, BPNT1, OR5T2, SLC15A5,
ZMPSTE24, ELMOD1, CPNE2, TRAPPC3L, WDR76, MFAP1, RRAGB, HYAL4, ABCB1, CCDC152, GMNN, GABRA1, KRT24, DTHD1, OR10K2, ANKUB1, ZBBX, OCLN, CATSPERB, UBN2, SRI, CHGA, OR1Q1, DDX60L, ZNF681,
DLX1, IL15, TRPM8, GPA33, GRIA1, DUXB, GJA8, SLC9A4, NPVF, FMO4, DEFB130A, FAM240A, SSU72L6, LRRN3, GJE1, MSRB3, CR2, CNTNAP2, CD200R1L, CRYAB, VPS72, L3MBTL1, GNL3, PCDHA10, ZNF536,
PRKG2, ALG13, CEACAM21, ARHGEF26, CXXC4, MYH15, ZNF585A, TRPC1, ACY1, PCDHGA7, HESX1, DEFB114, OR5I1, CENPF, GYS2, OR8I2, EYS, CCNG1, LEKR1, MYPN, SPRY1, DEFB119, NME9, CTAGE8, LRRC19,
UGT3A1, AGR3, HTR4, ANGPTL3, OR5AR1, OR10A3, KRTAP22-2, CSGALNACT2, RSPH4A, SELENOI, IL36RN, VLDLR, NAPG, PSMC2, COL5A2, TOX4, STX19, DLGAP5, EHHADH, EVI2B, EMB, TSLIG3B, COPS3, MAB21L2, GABRG1,
OR8K1, SUCO, CENPW, DPYD, CORT, CABLES1, OR11H7, ALG10B, OPN3, ZNF444, FAM240B, OR4M2B, AGXT, OR2M2, ABCB5, RNF125, PCDHGB7, CLCA4, BCAS4, CLEC2D, DSPP, OR4P4, OR10A7, TNKS, CFHR3,
PCDHB15, NUBP2, OOSP1, OSTN, IGSF23, SMIM30, OR5T1, MANBAL, A1CF, SLC26A3, ELP4, KLHL15, PTPN22, POLR3B, CYSLTR1, DAPK1, APOH, PLGLB1, SLITRK6, TUBD1, ANKRD30B, LCOR, OR1A2, PPP1R9B, KLRK1,
TMPRSS11E, ITFG1, LACTB2, ANO5, RADX, H2AC11, SLC35F4, XIRP2, EBLN2, OR2T10, OR8H1, OR51F1, CD83, ADAM28, SPINT4, FAM110A, PPARG, OR4N5, OR8D1, CCR2, OR6C68, MGAT4C, OR56B2, OR52J3, FKTN,
ASB15, ZNF596, OR10Z1, CEP290, PTPRC, SOCS4, SPRR2E, YAP1, RTL8C, SLCO1B3-SLCO1B7, SCPPPQ1, ATXN7L3B, OR4C45, SBDS, MANEA, DIRAS3, OR6C65, NXPE1, ANXA10, ZNF728, DEFB126, SLC16A7, OR2A14, IQCF1, CPA4,
CCR8, CPAMD8, CEP128, BMX, CARD8, KCTD4, B3GNT5, GLRA2, CTNNB1, CSTL1, FPR1, B3GLCT, OPRPN, CPHXL, TRIM51, DPH2, NACA, GAR1, TRIM24, SULT1C4, CSTF3, NLRP11, PRAMEF6, SPINK13, OR1L8,
GPR52, SACK1B, SERTAD4, UTP20, LRIT3, ARHGEF33, VN1R5, PCNX4, ZNF595, TEKT3, PCDHGA5, OR5D14, KRTAP19-8, ACBD7, ELMOD2, TSHR, CASP8, CARD18, AGTR2, LIX1, AP1AR, EIF2S3B, SAMSN1, OTP, PLCL1,
PROSER2, OR56B4, ABCA6, TCEAL4, NUDT15, SPINK6, FFAR2, ZNF280A, VN1R1, ARL14EP, CLVS2, PCDHA9, AASDHPPT, ZPBP, GPC6, EFCAB5, SPIRE2, MORC1, FAM47B, PAFAH1B1, MSANTD3-TMEFF1, SPNS1, PNKD, OR5K4, BBS12,
AMY2B, GLIPR1L1, VDAC3, YJU2B, OR4F15, EPB41L1, OR6C74, OR6C76, ZNG1B, BRIP1, DNAJC12, OR5J2, MARS2, ANTXR2, PSKH1, CLDN34, OR4C16, NTMT2, PNLIP, TTC12, SNX31, TARS2, NSUN7, ZNF486, SENP8,
SCG2, ZNF90, RNF212B, SPTAN1, IGIP, CDRT4, MROH9, RASGRP3, SLC22A9, SLC23A1, OAS1, COG3, COPS5, MSANTD3, CACNG8, OR4F17, RIPOR1, C6orf89, OR6Y1, ZMAT4, FAM47E-STBD1, TMEM225B, HLA-DQB2, ZNF519, SALL4,
RASSF6, OR8S1, TBL1X, MTR, NKAPD1, INVS, MAGOHB, ITGAV, STARD3NL, OR14J1, NDNF, MPV17L, TRIM22, FRMPD4, VANGL2, GOLGA1, PEX7, CLEC17A, TRPA1, GOLGA8T, GOLGA8H, GOLGA8J, MS4A1, OR5L1, NDUFA8,
NBPF19, CDKL4, TVP23C-CDRT4, FKBP14, ACSS3, HLA-DMB, TRIM6-TRIM34, DEFB107B, CERKL, HDAC1, OR1B1, BPIFC, MACC1, CDC73, ERMP1, HMSD, DMAP1, SNRPN, OR5H6, IDO2, GZMH, OPN5, AP5M1, TMEM126A, MYH1,
MYH4, EIF4H, BRD3OS, SUGCT, FAM204A, DCD, NFATC4, PCDHGA3, ERMN, DEFB110, AGBL5, GRWD1, HTN3, STRADB, RNASEL, NUDCD1, ZNF664, TMEM176B, COL4A6, COL4A5, TAS2R9, KRTAP2-2, PSMB1, HFE, DCN,
PAGE5, EED, PFKM, RBMXL2, OR9Q2, ZNF670, ZFP69, ZNF292, SAYSD1, THEMIS, RNF133, CMTR1, TM4SF4, UGT1A5, FCGR1A, BCAP29, OR2J1, BAZ1A, MRPL58, TRIM51G, SRD5A3, LGALS9C, INSL5, PAG1, ANKRD44,
SLC16A9, CD1E, DYRK1A, LRRTM3, RB1CC1, IL38, SLC2A2, KCTD6, NUDT19, CYTIP, ZCCHC8, OR6N1, TDRKH, CHURC1-FNTB, RTTN, FCER1A, MGA, RRM2, SMR3A, KRT222, SPATA31E1, THADA, PALMD, MPZL3, ACSM4,
FLG2, BCAS2, IL34, EI24, CD101, SMTN, OTOL1, SGCG, FAM216A, MRO, MAGED2, SERF1A, SERF1B, GIMAP2, HECTD2, ADAD1, ASPN, FOLR2, OR4K1, BLK, GLYAT, TPBG, CD163L1, FGL1, TRIM13,
TRPS1, KLRC1, CCDC116, FIGN, ATP12A, SIN3A, CXCL11, DMXL1, CASP10, NPIPB11, PBRM1, OR2D3, POU2F1, TOR1AIP1, VSIG2, MRNIP, ASDURF, DEFB130B, SPATA13, ILDR2, TDRD15, ATP6V0A1, ZNF677, MAEL, SLITRK1,
THEM4, IFNG, CTIF, FBN2, GTPBP1, ARHGAP11B, PDE7B, SLC35G1, FAM24A, CFHR4, CLEC3B, BEST3, MS4A3, PAPOLG, HRNR, H4C7, GSTA1, GSTA2, PAMR1, MC2R, LDHD, GRAMD2B, SORBS3, SLC25A38, ZIM3,
PDHX, PRKDC, OXSM, ZNF789, CCDC54, TYRO3, SEC11C, UFM1, ZNF212, FUT9, ZNF737, SLC38A11, PCDHGA12, CNDP2, TDO2, OR2B11, THSD1, SGK3, PBOV1, HNRNPA1L2, FETUB, OR6M1, OSBPL9, OR5K2, PDCD2L,
ENAM, RBBP6, COL4A2, IL12RB2, CCDC81, OR6C2, SLAMF7, SLC11A2, CTNNBL1, TNPO1, CFC1, GCG, PROC, VDAC2, ANO3, PKD2L2, TMLHE, MYH8, A4GNT, YPEL2, C3AR1, HAO1, PHF24, FLACC1, WASH8P,
SIDT1, DMRTB1, CTSS, RPTN, SMIM19, RIPPLY2, DCTN6, VWA8, MAT2B, TCEANC, ALAS2, APPL1, PUS3, AGPAT4, CEP41, RNASE3, RNASE2, SNTG1, TMC1, CRY2, ARSF, DRAM2, PCDHB3, TIPARP, MEP1A,
SLC22A10, OR4N4, PRRG4, OR4F6, PRKCH, ZCCHC13, UTS2, OR52E1, SLC48A1, USP43, TMPRSS3, OR2T8, GORAB, SLF1, OR4N4C, STS, SEC23B, IL31RA, MRPL9, DEPTOR, KIFAP3, IGBP1, KRTAP19-4, ATP6V0A4, BPIFA1,
KCNJ13, RERGL, MAVS, SETD1B, KRTAP4-4, SLC22A7, ITIH2, TAS2R13, TRPC6, OR10C1, DDIAS, OR5M1, TCP11X2, OR8B12, NBPF4, CHRFAM7A, SZT2, PPIP5K2, MED8, HIGD1B, ZNF518A, OR2B2, GIN1, TLR8, PCBP2,
MAGEB17, PPP1R36, CXCL13, CFH, FBXO16, CDADC1, HLA-A, HMBS, FANCG, PLEKHF2, TRAPPC8, EPGN, IL13, ATAD1, RNASE12, SLC7A9, PRAMEF11, CTAGE15, ZNF546, ZBTB35, KCNK2, PCED1B, MRPL47, SLC40A1, CLK4,
MGST1, DEFB113, TSACC, PIN4, LIMK1, SCAP, CHD7, MPZ, OR51L1, CA13, HAUS6, FANCD2, XKR9, LMO7, PPP1R10, NCF1, PCDHB4, OR4K15, ADAM32, OR52H1, UPK3B, LDHA, GJA9, FAR1, OR11A1,
TEK, ZNF687, ARL14EPL, HTR3A, IMPG2, ZNF608, GPR32, DPY19L4, HAO2, NBDY, MRE11, GARS1, PHOX2B, ZNF112, PDK2, GOLGA8B, OR2T33, WIF1, KDM2B, PCDHGA1, IL20RB, CMC4, FAM174B, TAF2, KMO,
GEMIN2, KCTD3, TNMD, ZNF93, EYA4, PCDHGA11, SDC2, JCHAIN, CCDC38, TNIP3, GABRA2, MEF2B, DET1, IL17RD, CRISP3, TNFSF15, YOD1, PPARD, RFK, BTN3A2, OR6C70, LDHB, MICAL1, ACOT1, PCDHA4,
CCR6, OR51B2, SP140, UBLCP1, SLC9A9, SEMA3A, OR2L8, RFXANK, CCDC66, TRIM39, GBP2, CEP162, CD2AP, SLC7A13, MTRES1, PLAAT2, BORCS8-MEF2B, VPS13A, IQCJ-SCHIP1, INPP4A, SERPINI2, OR4K13, UGT2B10, NOX1, TRDMT1,
SMC4, MYL1, GLIS3, VPS26A, OR13C5, NME4, ANKEF1, LRRD1, MYH10, BICRAL, AGAP4, RNF128, DDHD2, ANKFN1, NXNL2, LMNB1, CLPSL2, APOL3, LRRC31, ZFP30, KRTAP4-2, HFM1, FAM110B, CRIPT, RGPD1,
OR2J3, TMEM191B, TGIF2LX, PTX3, MAGEB16, PPP3R1, SUCLA2, GRXCR1, SPDYE18, CLDN10, IARS1, PYDC5, VEGFD, SLC25A31, OR4D1, POC5, GPR149, PLA1A, CUZD1, PCDHGA6, HSD17B3, TFAM, BNIP3L, WFDC13, ZNF766,
NMS, RASSF8, ZNF43, NPM1, USP20, CUL4B, MIER3, GTF2IRD2B, PLAUR, MECP2, CCDC18, TRIM60, RSPH14, GDF5, OTOR, KDM1A, SPATA18, EPHA3, FGB, ABHD5, LPL, ZNF614, BAAT, PIBF1, ZNF14,
FAM153A, RUNX2, ST3GAL6, DNAL1, EDARADD, TIA1, FDXACB1, NTS, GASK1B, TEX46, F13B, TUBAL3, CFAP91, OR2K2, MKRN2OS, EXOSC10, CDPF1, NUP155, FUZ, GLT6D1, RPP14, ZNF66, KCNH7, LYZL1, PIAS2,
LPA, TPH2, PBDC1, PPP1R7, TSFM, MOGAT1, PPP2R3B, TMEM71, RPUSD3, SPRR1A, MITD1, OR2W3, VAMP7, FABP4, HADHB, RUNDC3B, SERPINE3, SLC35G6, RPL11, MYH14, MRPL30, RDH8, COL3A1, RBL2, PRRC2A,
ST6GALNAC5, FZR1, HTD2, PALS2, GALNTL5, NEIL1, LRRC17, SLCO1A2, PKIG, ARG2, RAD51B, AS3MT, OR51F2, HLA-E, PLA2G1B, PRDX1, MMRN1, ZC2HC1B, SCIN, BFSP1, CRYGA, PLK4, MYCT1, OR5K1, CTHRC1,
SPINK5, OR5B12, NELL2, KLRC3, SWT1, SACS, AKR1E2, CFTR, DSTN, ZMYM4, ZNF221, DNAAF4, CCDC200, OOSP4B, LRTM3, TPD52L3, C8A, TRMU, SMR3B, S100Z, RNF220, RFC3, OR51Q1, ATP6V0D2, ZNF821,
SLCO1C1, AP3S2, NPL, CPSF4, RPL14, BRSK1, SELENOP, RTL9, PLPPR2, FERRY3, FGG, NXF3, ANK2, OR2B3, OR6N2, CDH19, CT83, ZFHX4, FANCC, CHCHD2, SCO1, TAAR9, UNCX, OR9I1, LPAR4,
OR2AP1, CLPSL1, MFN1, GNG11, PCGF6, METTL2B, IFNAR1, MAPRE2, NKAPL, APOOL, ZNF124, SAMD9L, FOXC2, GRID2, CDC42EP3, SMU1, GLRB, ERCC1, POLR3F, RPL4, LYG2, ACAD10, WFDC10A, IQCB1, LUZP2,
REPIN1, SPINK14, GUCY2D, DUSP12, CASP1, KRT23, UGT1A3, LYRM7, GPR87, NEBL, MTFP1, TUT7, ETFBKMT, CMKLR2, FTCDNL1, FOXN3, LSM6, DBR1, POLN, APBB2, JAK2, GLRX5, PIH1D2, EFCAB3, ZNF708,
FBXO38, PRSS56, SLC24A4, GEMIN8, OR10G3, ZFP37, RAVER2, PLXNA4, OVCH2, CHD1L, HAUS3, CA1, HSD3B2, PCDHB6, CD40LG, HINT3, RBBP5, MTMR9, SYK, SEMA4B, SEPTIN14, RARS1, WDCP, ITPRID1, CADPS2,
TSPAN13, IFI35, ZNF674, BDNF, WASF2, PRPS1L1, GLIPR1L2, TMEM165, SMPD2, OR4A47, ASXL3, HLA-B, SLC38A9, CHIC1, FANCL, PPIG, BROX, C8B, BMPER, RMDN2, DENND1C, ALMS1, MUC15, CDKN3, XRRA1,
GABRR2, PCMT1, FATE1, EHF, ZNF2, GLYATL3, NANS, GULP1, CLEC7A, PRKG1, PMEPA1, PLGLB2, PPFIBP1, FSTL5, NFAT5, MED23, UQCRH, GABRG2, TTC36, OR10G7, PPP1R12B, IL33, SERPINC1, POLM, POLR1B,
DHRS9, NMUR2, CLCN5, MPG, FAM216B, DDX27, GNAS, GIMD1, TPX2, ICOS, SEC24C, ELK4, COX15, FGFR4, BRINP2, OR13D1, TMEM63B, CYLD, CCZ1B, TBR1, CACNA1D, AMTN, SCARB1, PCDHGB3, TTC39C,
DHDH, OR51A7, IL22RA2, CUTC, ATP11C, LCE1F, ENPP3, TMPRSS11D, MBNL1, MS4A6E, NEO1, TAS2R39, CLTC, LIPK, PCDHA5, PTP4A1, S100G, KRTAP6-2, TMEM178A, HIVEP2, NPIPB6, ZNF705A, OR51M1, MCM3AP, ABCC10,
RBL1, SPCS2, CLDN14, AK5, GPX8, SULT1B1, MIX23, PRXL2A, SGF29, MINDY2, GALNT17, CFAP73, SSU72L5, OR5D3, GOLGA8Q, CASQ1, NAT9, CHMP6, FUT2, GFRAL, GFM2, CDCA7, NSA2, APBB1IP, ITM2B,
ZBTB8A, SAP30BP, TSPAN33, CELA2B, IPO5, SLITRK5, SULT1C3, AGPAT5, OR2AE1, NEUROD6, DHRS2, TCEAL2, ZNF879, CPLX4, ADH6, ERC2, OR5V1, RFTN2, ZNF235, OR5F1, UQCRHL, KCNJ2, CRISP2, MS4A4E, PDE6H,
EDA, RALGPS2, ARID2, ING4, FBXW10, RECQL5, PCDHGC4, PYROXD1, TRIM49C, ZSCAN30, RPS8, SELENOK, H3-3A, GARIN4, SPATA31F1, DORIP1, KRTAP2-3, PTPMT1, MACROD2, SYT1, SKA3, IL26, SERPINB8, ERVV-1, KLHL10,
ALDH1B1, COX7A2L, ROCK2, SMIM18, HSD17B2, SSR3, PAGE2, ARL2BP, HOOK3, PRAMEF12, ZMIZ2, OR10R2, CXCR2, OR9A2, RPGRIP1L, PREX2, SUPT20H, NPAT, PCDHGB5, PCDHGB4, NEK4, KRTAP21-3, HTR2A, TM9SF4, KPNA2,
ZKSCAN1, NOP56, USP30, KIAA0825, ARGFX, PSMA4, TMPRSS15, CHP2, XPR1, MEST, SS18L2, ZNF396, JAM3, GALNT3, NEUROD1, MRGPRX3, ACADM, KRTAP13-4, G6PC2, KRTAP4-9, BSPRY, MPP2, LPGAT1, BMP4, TAS2R16,
TRIM42, TRDN, AOX1, DIMT1, PRODH, ZNF554, NDUFA9, SDCBP, OR2W1, MYOM2, FCRL5, SNX1, SNX7, DLAT, TUBB6, GJA10, NME5, ATG10, FDX1, TMEM244, PRODH2, UGT1A4, ZEB2, AIG1, SEZ6,
OR8A1, SLC26A2, ST13, LY86, IPO11, LRGUK, AKAP3, TAS2R7, ANGPT2, GDA, NT5C3A, DNASE2B, STXBP3, KRTAP23-1, RABEPK, ZNF770, OR6K3, OR6K6, RARS2, TMEM41A, ORC3, POP5, CNGA3, MRPS35, MFSD1,
SERPINA7, SHROOM3, OR2T6, BMP10, UFL1, TRPC7, STATH, BORCS7, CIAO2A, PPP4R3C, CCDC196, TMEM272, CENPVL1, H3C13, ZNF892, LRIF1, MGP, PI3, LRRK2, CAPZA2, P2RY12, HMHB1, OAZ3, SCFD1, BTNL2,
CTNNA3, MANSC1, TFAP2D, SCGB2A2, FER, OR10G9, WNT5B, ABRACL, DNAH11, CLCN3, HYDIN, DPPA4, TRIM43, B3GALT5, FMN2, NNT, ATG12, EPC2, WDTC1, CASP4, KITLG, IMMT, DEFB103B, PIGB, CPED1,
RTCA, PCDHB13, PRRG2, ENY2, MYOT, KRTAP15-1, OR10X1, SF3B5, OR9G9, HOXC12, ARID1B, MACROH2A1, GET1, NUDT4B, ALKAL2, GUCA1ANB-GUCA1A, GSDMB, INSL4, AZIN1, RMND1, PHF3, ZC3HC1, CDY1, SMAD5, CAV1,
UGT3A2, SMNDC1, EXOSC2, CCDC28A, DNAJB6, PRCP, TMEM52B, SRPRB, FGF7, RPL38, ZNF718, TCHHL1, OR2J2, CCDC141, MRPL50, DDX42, ADO, RHOF, CDY2A, ACR, PTPRM, APOBEC1, PLCB1, BPHL, SLC35A3,
PELI2, TMPRSS4, FLAD1, COQ8B, OOSP4A, OR9H1, DCPH1, ITGA1, TRIML2, LEUTX, SFRP4, PELO, MARVELD2, RPL37, DGKH, GRPR, PGBD2, PRL, GPR137B, OR2A42, COQ10B, GZMK, CEP164, LDB2, PHB1,
CHMP7, CCDC175, SERPINB3, SPATA19, NYX, CFAP126, RAB27B, LRAT, AEN, CSDC2, HOXA6, GPR65, PLAC1, INPP1, GLB1L3, ARL9, TAAR6, CHRNA9, CRISPLD1, SSB, DNPEP, CCDC179, LMOD3, PCDHGA4, KCTD20,
AAR2, ZNF621, POU1F1, PRAMEF10, NOX4, STAMBPL1, DYNC2LI1, ABT1, KLRB1, TNXB, CORO7-PAM16, MGME1, SMAD1, PNN, CNPY4, DNAJB13, KRTAP5-10, SEMG1, HVCN1, RPA4, PCDHGB2, DTWD2, PLA2G4A, TMEM150B, ZKSCAN3,
TAF6, OR4D10, OR4D11, ECM2, ANKRD36, ALOX15B, EXOSC3, GLTPD2, CHRM5, AKR1A1, DAZAP2, RCC1, C4BPB, GSTO1, LARP1B, OR5AC2, DNAJB1, ANXA1, LANCL1, OR4M1, HOXD11, AMPD2, CD37, ZNF483, ZNF484,
IDNK, OSBPL10, KRTAP4-8, ZNF160, HACD3, NDUFB5, ANKRD49, SLC10A7, CYP4A22, SPAG1, P4HTM, ADCYAP1, ZC4H2, RAD52, STK31, IFT80, MYO16, RASSF3, SLC43A3, OR51T1, MUC20, NPIPA5, SPDYE11, OR52B4, MROH2B,
KNSTRN, LY6G6F, KRTAP4-11, SLC26A11, FAM221A, ARHGEF10, SEPSECS, UFC1, MRPL54, KRT28, NCF2, OR2B6, SCOC, DIS3L, TSG101, THAP5, PPP1R9A, DEFB103A, TMEM144, PIGL, GMEB2, IFT22, SNX21, PYDC2, LCA5,
VIM, ESM1, PIK3CG, KRTAP22-1, DTX4, DTX2, NUP205, ZFP2, RGS21, PNPLA8, NPIPB7, SLC22A8, HADH, MRPS33, F8, VSIG1, MYL10, COMMD4, SPRR2A, DPP6, TNNC2, CXCL10, PLEKHA2, RIPK4, CRYBG1,
SNU13, CYRIA, REXO5, TCIM, PLAAT1, GARIN1A, IHO1, H2AC7, OR52P1, SPDYE12, NPIPB12, NICOL1, TMT1A, MBD3L2B, SSU72L2, SPMAP1, CT47C1, KRABD5, SRBD1, GSDMC, GCNT3, RAB33B, ZNF304, OR2T35, ZNF410,
TMEM252, KRTAP3-1, IFT43, ANKDD1B, PDHA2, RFPL4B, LSM8, CKMT1A, CKMT1B, RPAIN, GNE, AGAP3, ARL13A, MAPKAPK2, FBXO40, KIAA1210, MRPL19, DDX25, CCL15, OR52K1, TRIM58, SNURF, CPA2, SPO11, KLF5,
NOX5, KIF7, CLRN1, VNN1, KLHL5, GPR15, PLXNC1, SLC14A2, RBMXL3, KRTAP19-5, OLR1, PHC1, IL13RA2, DYTN, GBA3, BOLL, ACLY, TRIM23, DNAJC24, DNAJC21, ARHGEF9, PARL, ADGRF4, GLRX, CYP4Z1,
NCAPG, ANKRD1, ST18, SMG8, SH3YL1, OR14A2, LOXL1, OR10T2, MYRIP, KAT2B, OR4E1, TMEM222, SNAI2, KCNU1, GORASP2, LGALS3, MID1IP1, TTC8, MMP26, LBX1, SEC24A, STX7, PFDN2, OR4C15, INIP,
OR1L1, ATF6, ALDH16A1, OR12D2, GIMAP4, UCN3, CACNA1C, DCDC1, DUSP11, IL5RA, IPCEF1, PCDHB8, NDST4, SLMAP, MAGEA8, ACTG2, MAGEB10, LCE1C, NOTO, MBNL2, FSIP2, P2RY1, NSMCE1, MALSU1, MOSPD3,
OR5H1, RAB43, POMC, PTPRU, IFIT5, ACMSD, DSG1, LRP12, TIPE3, CNOT2, CCDC126, PPM1E, GTF2E1, COX8C, GPSM2, MYC, FRMD4A, TMPRSS2, RGMB, JADE3, OTUD3, TNNC1, YIPF4, RALGAPB, MEAK7,
H2AC25, MINDY4B, SERTM2, NHERF4, ARHGAP11A-SCG5, OR52N5, WDR17, CLEC4A, CHCHD5, STIM1, AARD, WDR3, KRTAP19-3, SLC19A1, ADAMTS19, METTL21C, DCLRE1B, TCAF1, CRLS1, BTK, ENPEP, SEMA6D, PDE6C, BCL2L2-PABPN1, CD2,
PLEKHG7, RPL36A, TMEM179, ZNF445, RANGRF, ACYP1, COMMD5, GCNA, LOC101928965, SLC60A2, UPK1B, OR1S1, TRIML1, IL18RAP, PLAC8L1, GRID2IP, MMAB, SLC38A3, SREK1, OR4D6, HNRNPA3, CHST12, RRM1, ZC3H12D, ITGB5,
SAMD9, PCDHA13, RMDN1, CNGB3, CAPZA1, OR2F1, RPS23, TRIM50, CLEC4G, MTIF2, ADAMDEC1, CNKSR2, RB1, KLHL7, SERPINB11, EFCAB9, SYNM, ZNF3, ALPK3, TFAP2B, FEZF1, MIA3, SPATS2L, ZNF676, ACSM5,
FAM47C, FZD9, LPAR6, PLOD1, ARMCX5, UBB, VCAM1, OR5AK2, APOL6, EIF3CL, GPRC5C, GNB2, KRTAP9-3, GPR171, DCAF15, NLRP5, MAP4K4, EFR3A, CYP4B1, DZIP3, ST8SIA5, NCK2, BRPF3, UGCG, GAP43,
PTCHD4, NRXN1, PLEKHM2, RNF6, MLNR, PKN1, TDRD3, PLSCR4, HAS2, ROBO2, UNC45A, TRIM74, GPR22, MFAP5, C1GALT1C1, ASB12, XCL2, NOL6, DDR1, LARS2, SPICE1, THRAP3, MCM4, SGPP2, LIX1L,
TGIF2LY, PCDHB7, TMTC3, CPNE3, PRMT1, MTDH, RAB9B, RBM11, ZNF18, ZACN, PSMA6, SRR, ZNF99, COL10A1, LRFN3, GAPVD1, TNFSF13B, AXDND1, UGT2A3, UGT2A2, OR51B6, ARHGAP5, PRKCI, SETDB2, CABYR,
SAA4, GPR82, SLC35A1, CLVS1, ATP6V1G2, SPATA21, LYPLAL1, SLC25A4, USP40, LMNTD1, OR9G4, OR2T5, FKBP6, NFIA, MACROH2A2, SMIM40, H2BC5, PLAAT4, TLCD3B, NOPCHAP1, TRMT9B, TAFA4, POU2AF2, PRRT1B, CIMIP4,
PGCKA1, NSRP1, PRKAR2A, PHACTR1, ERGIC2, PDE11A, ABI2, PPFIA4, MOB4, PGR, OSGEPL1, ZYG11B, FSHB, TTC14, SERPINA9, HTN1, KDM4D, ADNP2, PRAMEF14, ARL4A, MT2A, COPS7A, ATP2C1, PLSCR2, LRRC41,
POLDIP3, DUSP21, TIGIT, MRPL44, KPNA7, DEFB116, GPAM, BAG2, FZD6, FGF13, OR56B1, RHAG, PTBP2, PARP15, NOL11, KRTAP9-8, KRTAP9-4, GALNT6, SLC25A27, CCDC82, OR56A5, STK35, UTP6, TSHZ1, QRSL1,
ATOH1, C1D, STX8, CWC15, RTN4IP1, TRAF3IP2, TGFBR2, OR1L6, DTX3L, MATR3, MED7, OR10A6, IQCC, CRISP1, PKD1L3, SLC46A1, USP25, ARHGEF7, GRHL2, GUK1, VPS45, IFIT2, FAM43B, ZIC1, CDK7,
LECT2, GTF2E2, UBTFL1, CFAP52, DYNAP, RNF185, TAF15, CYP39A1, TSPAN1, RAB36, SRPK2, SLC2A5, AKNA, STX11, CNNM1, FKBP7, FAM13B, SELE, SQOR, RFLNB, FYB1, TLCD4, ATP23, PRAMEF13, CFAP299,
IFNAR2-IL10RB, SPICP3, NGLY1, ENOX2, PKHD1L1, IFI44, LHFPL3, SERPINB13, RGSL1, PLRG1, HBE1, TBK1, ANXA3, SLC10A5, HEXIM2, KCNJ5, CPNE6, LTBP4, TNFRSF19, OR51B5, WBP11, ZMYM6, HBG2, H1-7, OR14L1,
CT45A8, FCER1G, ITCH, FAM151A, MCCC1, OR8J2, COX5A, TRMT112, CRCP, TP63, RHBDD2, HLA-DQA2, SIRPD, TAS2R20, OR5W2, RPS21, TRIM59, NREP, CLASRP, CDH15, AKNAD1, TPSB2, OTUB1, POLR3G, HOXD4,
RBCK1, TMEM207, TBC1D19, NAALADL2, LYG1, DDB2, CT55, ERICH5, CNTF, PCTP, ALDH1L1, WDR70, AGO3, PHYHD1, LDLRAD4, KCNJ15, LACTB, OR2H1, GRIK5, ATP6V1C1, TAS2R40, NMRK2, DNAH9, MEIOB, PPP6R3,
TRIM64C, SPINT2, AMPD1, AREG, PRDX5, GRM3, SNRNP70, ALDH8A1, FAM9B, RAD50, MPP7, SUMF2, ASS1, CYP27B1, ATG4D, CFLAR, NT5E, TIMMDC1, KIF24, COPG1, CBY1, PPT2, NAA15, CLCC1, PRKAB2,
FAM3C, NME2, KRCC1, UNC13B, CAPNS1, TMEM248, PCDHB9, LIPH, NIPSNAP3B, ZBTB5, ARID3B, IFNA8, IFT140, HABP2, EIF2AK1, PPP1R15A, ATP13A3, PEX5, PTPRA, PPP1R42, RERG, PPIL2, ZNF575, ZNF578, CENPC,
PPP2R1A, WDPCP, OSCP1, CCDC125, SPDYE17, GKN2, ADPRH, ZNF460, ZNF680, SOAT2, UGT2A1, KGD4, PDCD6IP, OR4A5, SPATA31C1, TUBGCP5, SUDS3, HEXD, CRAMP1, H2AL3, CAVIN4, ZNF723, MEIOC, OTULIN-DT, OR5BS1
